18689800-TableS7
Homo sapiens, Harmonizome dataset GeneSigDB Published Gene Signatures

Study: PMID:18689800
Link: http://genesigdb.org/genesigdb/signaturedetail.jsp?signatureId=18689800-TableS7
Set type: PubMedID
Association: gene-PubMedID associations by PubMedID of publication reporting gene signature
Measurement: association by data aggregation

Genes (1026):
HDAC10, DDX21, ANXA1, HSH2D, FOS, PDLIM2, CDKN1C, TNFRSF6B, SMOX, PPM1D, YBX3, PVR, DKC1, ID2, PNPT1, GPX4, BRF2, RASSF4, LGR4, MVP, RABGEF1, DUSP1, CLTC, ADRA2A, TYMS,
NSMCE3, TRAP1, DUSP6, LGALS1, KIF13A, COL4A1, MAPK3, MXD4, ANXA7, KMT2A, TFG, MBD1, PTPN11, LIMK1, HIF1A, ANXA2, STARD13, PPM1G, MYD88, MAPK8, MTHFD1, TOP1, ESPL1, NUP98, EFEMP2,
GPX3, CNN1, GNAQ, MAPKAPK2, AKAP13, TSG101, TRO, SET, EFNB1, PARP1, PDGFC, CCT5, SH3BP2, MBD3, GLMN, CLCN7, GPC3, MAP2K1, PCGF2, LUM, SERPINE1, PPP1CC, CTBP2, COL2A1, HMOX1,
NOTCH1, ZFP36L2, MKI67, MAP2K7, ARID3A, STAT6, LAMA2, GPI, PPP2R1A, PTTG1, PRPF19, TACC1, NME1, CDK4, FASTKD4, DNAJA1, GDF11, HSPD1, ITGAV, MAPK1, CLU, RELA, YME1L1, TRIM25, TIMP1,
SREBF1, GCNT1, MSI2, KLF5, TERF1, XBP1, IFITM3, ACP1, PAX6, NF2, TNFRSF21, MAP2K4, IRS1, PML, SHC1, BCAT1, CNOT8, FKBP1A, ATF3, IRS2, TNKS, APOE, LEPR, CD47, DHFR,
GBF1, BCL10, NR1H2, DPH1, DNAJB1, RPS3A, ITCH, TBC1D8, TSPAN3, EGLN3, NAP1L1, LRIG1, GADD45GIP1, METAP2, SUFU, PIK3CD, LRP2, FRS2, SHB, UBE2V2, LAMA5, SUZ12, MAP2K2, ADAM10, DNAJB6,
PTP4A3, TPT1, SLC7A5, HRAS, GSTM1, MCM5, MST1R, STAT3, CDC42BPB, GAS1, PPP2R5C, SURF6, CRIP2, ATM, ICMT, XRN2, AKT1, FTH1, ETFB, SMARCA5, PITPNA, MSI1, DERL2, RGL2, CAMKK2,
MDM4, PTPRG, CHERP, IK, YPEL3, SEC61A1, EDNRB, ATP5MC2, HIP1, RHOA, STAT5B, OAZ1, SUMO2, DDX11, SUMO1, SART3, TUSC2, ACIN1, MCAM, POMC, SERTAD1, SOCS3, PFN1, CIRBP, MAX,
COL6A2, CBLB, TAX1BP3, KIF11, RFC1, FN1, RXRA, AXL, MICA, SCAMP3, EIF4G2, TSC2, LATS1, SPARC, EMP3, CCNI, FURIN, YBX1, DHCR7, SUV39H1, SPRED1, HDAC5, SENP1, ADAMTS1, ID4,
ACTB, CASP2, SAE1, GPC1, TPX2, GRB2, CUL4A, RBBP9, RBM3, MAPK6, TNC, PSMC4, CDK7, E2F3, SMARCE1, HMMR, PEMT, BIRC5, TIAL1, GGA1, GNG4, CUL7, NUDC, CD99, GRB10,
SF3A3, PNN, LY6E, CSE1L, GMEB1, PTK2, MMP2, WASF2, COPS5, ENO1, FGFR1, RASA1, PA2G4, NCK2, NAB2, AKAP12, AK2, TMSB10, LAPTM4B, EPHB4, HADHA, MAFF, CLK1, VDR, EIF4A1,
XRCC1, PFN2, ADAM15, EIF4B, FYN, SMYD3, ABL1, FXN, ATP5F1B, SLC29A2, DDB1, VDAC1, NKIRAS2, INSR, APBB2, MT2A, ARAF, ERF, NOTCH2, MMP14, HMGA1, TCF19, MYH10, RBM5, MAD2L1,
SART1, EGR1, PSMC3, PREB, PDPK1, BAMBI, SPRY4, LPIN1, CD63, SBF1, SIN3A, KLF6, MCTS1, TIMP3, JARID2, CNTFR, PHB1, NUP62, PTPRA, ANP32A, TP53BP1, KRT8, SMAD4, STK11, TNFAIP8,
TNK2, USP3, FGFR3, NEU1, XRCC2, PTPRF, MMP24, ATP5PB, CTSC, OPTN, ARL3, NRG4, TP53, TP53INP1, TXNRD1, PKM, ARHGEF1, ATP6AP1, RBBP7, SMAD3, CSF1R, CD81, DGKZ, ATP5MC1, FADS1,
NFKBIA, METTL3, ELOA, MOG, VIM, PPP1CA, RGS2, PSMC5, CLN3, YTHDF2, ID3, TCF4, CORT, VTI1B, ALDH1A1, IL27RA, ACACA, PIN1, RBP1, PDAP1, SALL2, F2R, RING1, EFNB3, PCBP4,
FLOT1, PRUNE1, PSMF1, STUB1, DLL1, PRRX2, PMAIP1, DIRAS1, LIFR, NME2, FBLN1, F11R, BIN1, PPT1, SF3B3, DKK3, PRPF8, ETS2, HMGB1, HGS, MDM2, PER1, RPL23A, FHIT, E2F4,
ANXA11, GABARAP, CTNNB1, ARHGEF2, LAMA1, EPB41L3, USP21, TGFB1, GSN, CENPF, DCTN2, SERPINF1, PAWR, FZD3, TXNL1, NBN, GDF15, EIF1AY, RYK, SP1, CDC37, HES1, LTBP1, RAPGEF2, MNAT1,
MGAT4B, TCOF1, CTSD, STMN1, GSK3B, MIF, AMACR, SDC2, PRMT5, LMNA, ELK1, ATF2, CD46, EIF4E, RALA, HADHB, TNFRSF12A, GRK2, EI24, TEAD4, LAMC1, TMSB4X, PIK3CB, SPTBN1, RHOC,
CRABP2, CDK2, ESRRA, PSMB2, TIMELESS, MCL1, COL1A1, HDAC6, TTK, PSEN1, LRPAP1, CDKN3, PCYT1A, CDK9, AFF1, DCBLD2, ELAVL1, RALBP1, IL6ST, INPP4A, NRIP1, ING1, EEF1D, NFKB2, SURF4,
CCN1, CDCA4, SF3B2, CYP20A1, DLG5, PGK1, PDGFA, CCT2, RBM6, FGFRL1, POLR2J, TPM1, MAP3K2, CCNL2, IGFBP3, ACTN1, TCF7, WEE1, ARL1, THBS1, EPS15, COX17, MTAP, VEGFB, PLA2G6,
CST3, THBS2, FANCL, CUL5, MNT, YAP1, GAS6, RAP1B, ABL2, GTPBP1, THOC1, PRDX1, CDT1, JUP, IFIT3, NCOA4, BMPR2, TBPL1, MCM7, EIF2AK1, IGFBP7, SLC12A4, GNAI2, CRK, IFNAR1,
CFL1, CDCA7, PAFAH1B1, XRCC3, STAT1, BAX, PSMC1, CCT3, CSNK1E, WNT5A, SRA1, UCP2, CDH4, DDX56, CREM, BID, CTDSPL, PTPN14, MED28, ARRB2, DAP, ADAR, CDC25B, BCAR3, MORF4L1,
CTNNA1, TSPAN31, PTPN1, HSD11B2, GNG2, MYL9, RIPK2, GFRA1, IL2RA, SS18, MXI1, RCE1, LZTS1, VPS28, ITGB1, PRNP, BMP7, S100A11, PLCD1, MFN2, TNFRSF19, TP53I11, ERBB3, AJUBA, PAK4,
BTG2, TNFSF10, C1QBP, RAB1A, UBE2B, MYCL, JUND, GFM1, PEG10, NRAS, DAP3, MCM3, APP, GAP43, PCNA, VRK3, UNC119, LEP, RARA, CUL1, MAP3K11, PSMD2, LRP1, CUL3, GNA11,
MAPRE2, TRAF4, EBNA1BP2, TYRO3, GRN, BTRC, SF1, TRAF2, UPP1, SSR1, MSX1, BAP1, USP9X, STAMBP, NASP, TIAM1, EXTL3, CD44, AKT2, SMO, NCOA2, B4GALT2, BTG1, SFRP2, NR6A1,
EDF1, RAF1, SEMA3F, SMAD2, PIDD1, TFRC, PRDM4, TCF12, G6PD, TJP1, EPHA2, TOPORS, IL13RA1, DICER1, CCNA2, CPSF4, HDGF, FBXW11, CALR, CNOT7, PPAT, LYN, ODC1, SIRT1, SF3A2,
SMARCA4, TSC22D1, ATP5IF1, TRIB1, TOB1, ITGA3, LDHA, ITGB5, GLI2, CFDP1, RARG, PRCC, CCND2, UGCG, PHC1, IMPDH2, STAU1, HDAC3, XRCC6, NDN, MAGED2, TRIM35, FOXA2, MBD2, XPC,
TXNIP, ILF3, EZH2, CAST, CKS1B, HDAC1, PFDN5, GNA12, CREB1, PAX3, FTL, BRD4, ING5, SYMPK, YY1, MAZ, LTBP3, MECP2, POLL, CHKA, CCNG1, PAPPA, PPP2CA, IGF2R, PTPN2,
PIK3R2, CDK6, CREBBP, UBE2C, PRKCI, UBC, RUVBL2, FADS2, IGBP1, PRDX4, CDC42, PPP5C, MEST, ETS1, PRKAR1A, MDK, CBX1, ARF1, RRM2, COL18A1, TPM3, PPIA, E2F7, CALM1, IKBKB,
PEBP1, RALGDS, SFN, RGS4, MSX2, PALM, CALM3, HDAC2, CCND1, KLC2, CDK3, GGA2, NCOA1, BSG, BMPR1A, NDE1, DDX5, ADM, CCNF, SRF, ELL, CSNK2B, HSP90B1, SFRP1, CTSV,
HMGCR, CDH2, GPC4, PPP3CA, CDKN1B, DNAJB2, AGO2, PARK7, CDC16, PLK2, PPP1R15A, IGFBP5, BUB3, RAPGEF1, AKT3, LAMB1, PTMA, RPS19, GSTP1, NFAT5, E2F1, FANCA, NDUFV1, FDXR, MAD1L1,
MTCH1, NOL8, MAGED1, COL4A2, COL6A3, CITED2, DYNC1H1, DHPS, RXRB, COPE, HSPB8, ETV6, DNM2, PTEN, DNAJA3, EIF4EBP1, PBX1, CAPN1, NPM1, EPHB2, JUN, SURF1, IVNS1ABP, NFKBIB, CDK5,
TIMP2, PRKRA, HMGA2, ZPR1, EWSR1, TRIT1, CAPNS1, HSF1, FKBP4, PLP1, SPHK2, ACTG1, PKN1, FASN, PTPRS, CCDC6, PRKCSH, MMP15, CXCL12, BARD1, ZFP36L1, SEM1, AHCY, GJA1, CDK2AP1,
DDX3X, PRKCA, ITGA5, ILK, PTN, FBN2, CHEK1, EEF2K, LIG1, CERS1, B4GALT7, BTG3, FKBP1B, WARS1, LOX, UCHL1, UBTF, POR, GAK, MYBL2, ZNF148, MAPK7, CDC27, ATF4, CEBPB,
SLC3A2, TGFBR1, DDR1, SLC29A1, TNFRSF1A, ACVR1B, FGFR2, SKI, MYBBP1A, GNL3, TRIM28, DMTF1, CABLES1, RUVBL1, JUNB, PPP1R12C, SESN1, HLA-DRB1, ZDHHC17, DYRK1B, POLD4, IGF1R, MYCN, CKLF, MAPK12,
MAPK14, EP300, CEP43, SOD1, CSNK2A2, IGFBP2, EPHB3, EEF1E1, TAF7, KIF2C, LGALS3, HSPA5, DOK1, PLK1, HSPG2, NELFE, HSPA1A, CCNB1, CSNK2A1, ZMYND11, INSIG1, FSCN1, VEGFC, RHOB, FADD,
TXN, SCAMP2, SMAD5, KAT6B, SKIL, CAPZA1, MTA1, RPSA, CTNNBIP1, BUB1B, HIPK1, SMAD1, DLG1, CDKN1A, ANAPC5, NRDC, RPS27, GIPC1, DNAJA2, SPINT2, PPARD, USP7, HIPK2, THY1, VHL,
TCP1, AATF, TCF3, STARD10, CNP, BIRC6, DIABLO, PRKAR2B, TFDP1, MEN1, CKS2, ACTN4, DVL1, BCR, CTSB, LZTS2, SERPINH1, GTF2B, STRAP, CTBP1, RRM1, DAXX, NPDC1, COL6A1, CAV1,
BLM, GLI3, CASC3, BCAR1, PHLDA2, TSN, CSNK1D, RAC1, SLC1A3, GPX1, NCOA6, ILF2, UBE2E3, ITGA6, IGF2, SUMO3, RPS4X, HMGN1, PLAUR, PSME2, HK1, SCAMP4, ERBB2, BCL2L11, ZYX,
CCT7, DTYMK, PEA15, RBBP4, DCHS1, MAP2K5, NRG1, NCOA3, PSAP, TGFBR3, ATF5, PPP1R8, OGFR, SOX9, APC, FOXM1, ZNF639, RB1CC1, CDK10, ICAM3, CACNA2D2, MAGED4, CBFB, PRDX3, PITX2,
SEMA6A, MCM2, TRRAP, ERCC3, MAP3K1, LITAF, CCN2, TPM2, DBN1, DSP, ARHGAP5, STK17B, DUSP22, BCL2L1, PDIA3, KHDRBS1, IMPDH1, RACK1, NCAM1, IGFBP4, PLSCR1, ID1, EIF5A, APBB1, MAPRE1,
CASP3
